Organism: Caenorhabditis elegans
Source: WormEnrichr library GO Biological Process 2018
Set type: genes annotated to a Gene Ontology biological process

Genes (10):
ceh-36, ceh-37, egl-13, fax-1, fkh-2, ref-2, sop-2, sor-3, sox-2, unc-42

Set: neuron fate commitment (GO:0048663)
